Organism: Homo sapiens
Source: Enrichr library Elsevier Pathway Collection
Set type: genes taking part in a curated pathway
Resource: http://www.transgene.ru/disease-pathways/

Genes (69):
- MAPK1 (mitogen-activated protein kinase 1)
- MAP2K7 (mitogen-activated protein kinase kinase 7)
- MAP2K3 (mitogen-activated protein kinase kinase 3)
- ACP5 (acid phosphatase 5, tartrate resistant)
- CCR1 (C-C motif chemokine receptor 1)
- UBE2N (ubiquitin conjugating enzyme E2 N)
- TRAF5 (TNF receptor associated factor 5)
- CTSK (cathepsin K)
- CCL3 (C-C motif chemokine ligand 3)
- INPP5D (inositol polyphosphate-5-phosphatase D)
- MAPK8 (mitogen-activated protein kinase 8)
- MMP13 (matrix metallopeptidase 13)
- FOS (Fos proto-oncogene, AP-1 transcription factor subunit)
- HIF1A (hypoxia inducible factor 1 subunit alpha)
- DKK1 (dickkopf Wnt signaling pathway inhibitor 1)
- TRAF6 (TNF receptor associated factor 6)
- UBE2V1 (ubiquitin conjugating enzyme E2 V1)
- OSCAR (osteoclast associated Ig-like receptor)
- IL4 (interleukin 4)
- MYC (MYC proto-oncogene, bHLH transcription factor)
- CALCR (calcitonin receptor)
- CCL20 (C-C motif chemokine ligand 20)
- CA2 (carbonic anhydrase 2)
- ITGB3 (integrin subunit beta 3)
- PLCB1 (phospholipase C beta 1)
- MAPK3 (mitogen-activated protein kinase 3)
- LCK (LCK proto-oncogene, Src family tyrosine kinase)
- BCL2 (BCL2 apoptosis regulator)
- TNFSF11 (TNF superfamily member 11)
- NFATC1 (nuclear factor of activated T cells 1)
- NFKBIA (NFKB inhibitor alpha)
- TAB2 (TGF-beta activated kinase 1 (MAP3K7) binding protein 2)
- TRAF3 (TNF receptor associated factor 3)
- TAB1 (TGF-beta activated kinase 1 (MAP3K7) binding protein 1)
- IL2 (interleukin 2)
- MAP3K1 (mitogen-activated protein kinase kinase kinase 1)
- MAPK10 (mitogen-activated protein kinase 10)
- CXCR3 (C-X-C motif chemokine receptor 3)
- AKT1 (AKT serine/threonine kinase 1)
- RPS6KB1 (ribosomal protein S6 kinase B1)
- JUN (Jun proto-oncogene, AP-1 transcription factor subunit)
- TRAF2 (TNF receptor associated factor 2)
- MAP3K14 (mitogen-activated protein kinase kinase kinase 14)
- JAG2 (jagged canonical Notch ligand 2)
- PTEN (phosphatase and tensin homolog)
- MAPK9 (mitogen-activated protein kinase 9)
- MAP2K1 (mitogen-activated protein kinase kinase 1)
- PDPK1 (3-phosphoinositide dependent protein kinase 1)
- VEGFA (vascular endothelial growth factor A)
- BIRC5 (baculoviral IAP repeat containing 5)
- JAG1 (jagged canonical Notch ligand 1)
- MAP2K4 (mitogen-activated protein kinase kinase 4)
- MAPK14 (mitogen-activated protein kinase 14)
- NOTCH1 (notch receptor 1)
- TNFRSF11B (TNF receptor superfamily member 11b)
- BAD (BCL2 associated agonist of cell death)
- SRC (SRC proto-oncogene, non-receptor tyrosine kinase)
- MAP3K5 (mitogen-activated protein kinase kinase kinase 5)
- MTOR (mechanistic target of rapamycin kinase)
- MAP2K2 (mitogen-activated protein kinase kinase 2)
- TAB3 (TGF-beta activated kinase 1 (MAP3K7) binding protein 3)
- TRAF1 (TNF receptor associated factor 1)
- MAP3K7 (mitogen-activated protein kinase kinase kinase 7)
- TNFRSF11A (TNF receptor superfamily member 11a)
- RUNX2 (RUNX family transcription factor 2)
- MAP2K6 (mitogen-activated protein kinase kinase 6)
- ADAM17 (ADAM metallopeptidase domain 17)
- MMP9 (matrix metallopeptidase 9)
- FOSL1 (FOS like 1, AP-1 transcription factor subunit)

Set: Osteoclast Activation in Multiple Myeloma
